Gene list: sonic hedgehog receptor ptc1 regulates cell cycle
Species: Homo sapiens
Database: Harmonizome dataset Biocarta Pathways
Link: http://cgap.nci.nih.gov/Pathways/BioCarta/h_ptc1Pathway
Set type: pathway
Association: protein-pathway associations from curated pathways
Measurement: association by literature curation

Genes (9):
- CCNB1 (cyclin B1)
- CDK7 (cyclin dependent kinase 7)
- CCNH (cyclin H)
- XPO1 (exportin 1)
- SHH (sonic hedgehog signaling molecule)
- PTCH1 (patched 1)
- RASGRF1 (Ras protein specific guanine nucleotide releasing factor 1)
- MNAT1 (MNAT1 component of CDK activating kinase)
- CDK1 (cyclin dependent kinase 1)
